Organism: Homo sapiens
Source: Enrichr library Azimuth 2023
Set type: marker genes of a cell type
Resource: https://azimuth.hubmapconsortium.org/

Genes (9):
- CLSPN (claspin)
- CD3G (CD3 gamma subunit of T-cell receptor complex)
- CD3D (CD3 delta subunit of T-cell receptor complex)
- TYMS (thymidylate synthetase)
- TRAC (T cell receptor alpha constant)
- PCLAF (PCNA clamp associated factor)
- RRM2 (ribonucleotide reductase regulatory subunit M2)
- CD8B (CD8 subunit beta)
- TK1 (thymidine kinase 1)

Set: PBMC-L2-CD8+ Proliferating T
